# prostate cancer downregulated

Organism: Homo sapiens
Source: miEAA, Published Diseases mature

microRNAs (114):
hsa-miR-518d-5p hsa-miR-106a-3p hsa-miR-644a hsa-miR-298 hsa-miR-485-5p hsa-miR-517-5p hsa-miR-15b-5p hsa-let-7g-3p hsa-miR-626 hsa-miR-604 hsa-miR-363-3p hsa-miR-26a-5p hsa-miR-1272 hsa-miR-27b-3p hsa-miR-380-5p hsa-miR-21-5p hsa-miR-143-3p hsa-miR-551b-3p hsa-miR-1283 hsa-miR-202-5p hsa-miR-106b-5p hsa-miR-148b-3p hsa-miR-558 hsa-miR-496 hsa-miR-101-3p
hsa-miR-607 hsa-miR-192-3p hsa-miR-490-5p hsa-miR-548a-3p hsa-miR-106a-5p hsa-miR-103a-3p hsa-miR-586 hsa-miR-1245a hsa-miR-141-3p hsa-miR-188-3p hsa-miR-10b-3p hsa-miR-522-5p hsa-miR-1251-5p hsa-miR-145-3p hsa-miR-32-5p hsa-miR-891b hsa-miR-26b-5p hsa-miR-221-5p hsa-miR-27a-3p hsa-miR-518a-3p hsa-miR-195-5p hsa-miR-17-5p hsa-miR-519a-5p hsa-miR-214-5p hsa-miR-1278
hsa-miR-127-5p hsa-miR-545-5p hsa-miR-15a-3p hsa-miR-551a hsa-miR-17-3p hsa-miR-556-5p hsa-miR-523-3p hsa-miR-24-3p hsa-miR-568 hsa-miR-767-3p hsa-miR-21-3p hsa-miR-9-3p hsa-miR-454-3p hsa-miR-33a-5p hsa-miR-96-5p hsa-miR-29b-3p hsa-miR-548p hsa-miR-144-3p hsa-miR-519b-5p hsa-let-7g-5p hsa-miR-153-3p hsa-miR-93-5p hsa-let-7i-3p hsa-miR-208b-3p hsa-miR-141-5p
hsa-miR-549a-3p hsa-miR-137-3p hsa-miR-1289 hsa-miR-301a-3p hsa-miR-590-5p hsa-miR-548c-3p hsa-miR-33b-5p hsa-miR-20a-5p hsa-miR-146b-3p hsa-miR-518f-5p hsa-let-7f-5p hsa-miR-1243 hsa-miR-19a-3p hsa-miR-628-5p hsa-miR-660-5p hsa-miR-934 hsa-miR-34a-3p hsa-miR-30b-5p hsa-miR-148a-3p hsa-miR-1305 hsa-miR-517a-3p hsa-miR-144-5p hsa-miR-103b hsa-let-7a-5p hsa-miR-374a-5p
hsa-miR-525-5p hsa-miR-455-3p hsa-miR-222-3p hsa-miR-18a-5p hsa-miR-374b-5p hsa-miR-495-3p hsa-miR-20b-5p hsa-miR-367-3p hsa-miR-1266-5p hsa-miR-335-5p hsa-miR-635 hsa-miR-146b-5p hsa-miR-126-3p hsa-miR-1206
